Organism: Mus musculus
Source: Alliance of Genome Resources curated wild-type expression
Aspect: anatomical structure

Genes expressed here (153):
- Aatk: (TS28, RNA in situ) PMID:29556912
- Adam10: (TS28, RNA in situ) PMID:11032903
- Adamts4: (TS28, knock-in reporter)
- Aif1: (TS28, immunohistochemistry) PMID:22666391
- Ankk1: (TS28, western) PMID:19853839
- Apc: (TS28, immunohistochemistry) PMID:22354965; (TS28, immunohistochemistry) PMID:16723544
- App: (TS28, RNA in situ) PMID:11032903
- Aqp4: (TS28, immunohistochemistry) PMID:36769371; (TS28, western) PMID:36769371; 2 more
- Atp1b2: (TS28, immunohistochemistry) PMID:28373281
- Atxn3: (TS28, immunohistochemistry) PMID:15233999
- Axl (AXL receptor tyrosine kinase): (TS28, knock-in reporter)
- B3galt2: (TS28, knock-in reporter)
- Bace1: (TS28, RNA in situ) PMID:11032903
- Bcas1: (TS28, immunohistochemistry) PMID:37371026
- C1ql1 (complement component 1, q subcomponent-like 1): (TS28, RNA in situ) PMID:20525073
- C1ql3: (TS28, RNA in situ) PMID:20525073
- Cacng4: (TS28, knock-in reporter)
- Calb2: (TS28, immunohistochemistry) PMID:17117441
- Capn5: (TS28, knock-in reporter)
- Ccm2: (TS28, RNA in situ) PMID:16455310
- Chl1: (TS26, immunohistochemistry) PMID:29099309; (TS27, immunohistochemistry) PMID:29099309
- Clic4: (TS28, RNA in situ) PMID:24886590
- Cnr1: (TS24, immunohistochemistry) PMID:18973587; (TS26, immunohistochemistry) PMID:25030704
- Cntn2: (TS28, immunohistochemistry) PMID:8089271; (TS27, immunohistochemistry) PMID:8947026; 3 more
- Cntn5: (TS28, immunohistochemistry) PMID:28346043
- Cntnap4: (TS28, immunohistochemistry) PMID:25279559
- Cspg4: (TS26, immunohistochemistry) PMID:16682644; (TS28, immunohistochemistry) PMID:22354965; 1 more
- Dagla: (TS26, immunohistochemistry) PMID:23806960; (TS27, immunohistochemistry) PMID:23806960
- Dpy19l1: (TS25, immunohistochemistry) PMID:22028030
- Dpysl2: (TS28, immunohistochemistry) PMID:9555025
- Draxin: (TS25, immunohistochemistry) PMID:20621059
- Efnb1: (TS24, immunohistochemistry) PMID:19515977; (TS26, immunohistochemistry) PMID:19515977; 1 more
- Epha3: (TS27, immunohistochemistry) PMID:15892098
- Epha4: (TS27, immunohistochemistry) PMID:14516691; (TS28, immunohistochemistry) PMID:14516691
- Epha5: (TS28, knock-in reporter) PMID:19326470
- Epha7 (Eph receptor A7): (TS27, immunohistochemistry) PMID:10640695
- Ephb2: (TS24, knock-in reporter) PMID:8947026; (TS26, immunohistochemistry) PMID:19515977
- Eva1c: (TS27, immunohistochemistry) PMID:24040182; (TS28, immunohistochemistry) PMID:24040182; 1 more
- Fat3: (TS27, immunohistochemistry) PMID:17131403
- Gabbr1: (TS28, knock-in reporter)
- Gabra4: (TS28, knock-in reporter)
- Gap43: (TS25, immunohistochemistry) PMID:22349628; (TS25, immunohistochemistry) PMID:28558801; 6 more
- Gfap: (TS28, immunohistochemistry) PMID:25279559; (TS28, immunohistochemistry) PMID:18651664; 6 more
- Gpr19 (G protein-coupled receptor 19): (TS28, knock-in reporter)
- Gpr37: (TS28, knock-in reporter)
- Grik5: (TS28, knock-in reporter)
- Grn: (TS28, immunohistochemistry) PMID:20737593; (TS27, immunohistochemistry) PMID:20737593
- Gstp1: (TS28, immunohistochemistry) PMID:16374777
- Gstp2: (TS28, immunohistochemistry) PMID:16374777
- Hdac1 (histone deacetylase 1): (TS28, immunohistochemistry) PMID:18651664
- Klk6: (TS28, immunohistochemistry) PMID:11950511
- Kmt5b: (TS28, RNA in situ) PMID:36897941; (TS27, RNA in situ) PMID:36897941
- Krit1: (TS28, RNA in situ) PMID:16455310
- L1cam: (TS25, immunohistochemistry) PMID:20621059; (TS25, immunohistochemistry) PMID:19515977; 9 more
- Lamp1: (TS26, immunohistochemistry) PMID:32553155
- Lgr6: (TS28, RNA in situ) PMID:37651925
- Lnx2: (TS28, immunohistochemistry) PMID:25279559
- Lpar1: (TS28, RNA in situ) PMID:30847983; (TS28, RNA in situ) PMID:9717712
- Lpar2: (TS28, RNA in situ) PMID:30847983
- Lpar4: (TS28, RNA in situ) PMID:30847983
- Lpar6 (lysophosphatidic acid receptor 6): (TS28, RNA in situ) PMID:30847983
- Lztr1 (leucine-zipper-like transcriptional regulator, 1): (TS28, knock-in reporter) PMID:34222248; (TS28, RNA in situ) PMID:34222248
- Map1b: (TS25, immunohistochemistry) PMID:28414797
- Mapk1: (TS28, immunohistochemistry) PMID:34222248
- Mapk3: (TS28, immunohistochemistry) PMID:34222248
- Mapk8: (TS26, immunohistochemistry) PMID:26387958
- Mapt: (TS25, immunohistochemistry) PMID:28414797; (TS28, immunohistochemistry) PMID:23035120
- Mbp: (TS28, immunohistochemistry) PMID:27680501; (TS28, immunohistochemistry) PMID:15813925; 6 more
- Mecp2: (TS28, immunohistochemistry) PMID:11809720
- Metrn: (TS28, RNA in situ) PMID:15085178
- Mki67: (TS28, immunohistochemistry) PMID:37371026
- Mobp: (TS28, RNA in situ) PMID:9272636
- Myrf: (TS28, immunohistochemistry) PMID:37371026
- Nefh: (TS28, immunohistochemistry) PMID:31142229
- Nefm: (TS27, immunohistochemistry) PMID:17524391; (TS28, immunohistochemistry) PMID:31909712; 5 more
- Neo1: (TS24, immunohistochemistry) PMID:23457482; (TS28, immunohistochemistry) PMID:23457482
- Neurod6: (TS27, knock-in reporter) PMID:30635555
- Ngfr: (TS26, immunohistochemistry) PMID:23806960; (TS27, immunohistochemistry) PMID:23806960
- Npc1: (TS28, RNA in situ) PMID:10936208
- Nrp1: (TS24, immunohistochemistry) PMID:26534986
- Nwd1: (TS28, immunohistochemistry) PMID:30004576
- Olig1: (TS28, RNA in situ) PMID:14534257
- Olig2: (TS27, immunohistochemistry) PMID:37371026; (TS28, immunohistochemistry) PMID:37371026; 4 more
- Opalin: (TS28, immunohistochemistry) PMID:18490449; (TS28, RNA in situ) PMID:18490449
- Pacsin1: (TS28, immunohistochemistry) PMID:23035120
- Pcna: (TS28, immunohistochemistry) PMID:10891596
- Pdcd10: (TS28, RNA in situ) PMID:16455310
- Pdgfra: (TS28, immunohistochemistry) PMID:37371026; (TS28, RNA in situ) PMID:23583582
- Phactr1 (phosphatase and actin regulator 1): (TS27, RNA in situ) PMID:22766235
- Phactr3: (TS27, RNA in situ) PMID:22766235
- Phactr4: (TS28, RNA in situ) PMID:22766235
- Pip4k2a: (TS28, RNA in situ) PMID:15018809
- Pld4: (TS28, RNA in situ) PMID:21085684
- Plekha1 (pleckstrin homology domain containing A1): (TS28, immunohistochemistry) PMID:26242484
- Plp1 (proteolipid protein (myelin) 1): (TS27, RNA in situ) PMID:37371026; (TS28, RNA in situ) PMID:17150206; 8 more
- Plppr5: (TS28, immunohistochemistry) PMID:35496908
- Podxl: (TS28, RNA in situ) PMID:15661640
- Ppard: (TS28, knock-in reporter)
- Prickle1: (TS28, knock-in reporter) PMID:23420014
- Prkaa2: (TS28, immunohistochemistry) PMID:10098881
- Prkaca: (TS28, RNA in situ) PMID:2619996
- Prkacb: (TS28, RNA in situ) PMID:2619996
- Prkar1a: (TS28, RNA in situ) PMID:2619996
- Prkar1b: (TS28, RNA in situ) PMID:2619996
- Prkar2a: (TS28, RNA in situ) PMID:2619996
- Prkar2b: (TS28, RNA in situ) PMID:2619996
- Prom1: (TS28, knock-in reporter) PMID:19718438
- Prox1: (TS28, RNA in situ) PMID:17117441; (TS28, knock-in reporter) PMID:17117441
- Psap: (TS28, RT-PCR) PMID:15469878
- Ptprd: (TS28, immunohistochemistry) PMID:27026654
- Ptpro: (TS28, knock-in reporter)
- Rab31: (TS28, immunohistochemistry) PMID:19725050
- Rgma: (TS28, immunohistochemistry) PMID:23457482; (TS24, immunohistochemistry) PMID:23457482
- Rgmb: (TS24, immunohistochemistry) PMID:23457482; (TS28, immunohistochemistry) PMID:23457482
- Rgs3: (TS25, immunohistochemistry) PMID:19515977
- Robo1: (TS26, immunohistochemistry) PMID:25030704; (TS25, immunohistochemistry) PMID:22349628
- Robo2: (TS26, immunohistochemistry) PMID:25030704
- Rspo1: (TS28, RNA in situ) PMID:37651925
- Rtl1: (TS27, immunohistochemistry) PMID:33484574
- Rtn1 (reticulon 1): (TS28, RNA in situ) PMID:14664809
- Rtn2 (reticulon 2 (Z-band associated protein)): (TS28, RNA in situ) PMID:14664809
- Rtn3 (reticulon 3): (TS28, RNA in situ) PMID:14664809
- Rtn4: (TS28, RNA in situ) PMID:14664809
- Rtn4r (reticulon 4 receptor): (TS28, RNA in situ) PMID:14664809
- Rtn4rl1: (TS28, RNA in situ) PMID:14664809
- Rtn4rl2 (reticulon 4 receptor-like 2): (TS28, RNA in situ) PMID:14664809
- Satb2: (TS27, knock-in reporter) PMID:23144223
- Sema4d: (TS28, immunohistochemistry) PMID:14534257; (TS28, RNA in situ) PMID:14534257
- Sema4f: (TS28, RNA in situ) PMID:21945643; (TS26, RNA in situ) PMID:21945643; 3 more
- Sema5a: (TS28, knock-in reporter)
- Slc12a2: (TS28, RNA in situ) PMID:11287208
- Slc17a5: (TS28, immunohistochemistry) PMID:16023578
- Slc1a2: (TS27, RNA in situ) PMID:8601800; (TS28, RNA in situ) PMID:8601800; 1 more
- Slc1a3: (TS27, RNA in situ) PMID:8601800
- Slc29a4: (TS28, immunohistochemistry) PMID:17408864
- Slc30a3: (TS28, RNA in situ) PMID:12401442; (TS27, RNA in situ) PMID:12401442
- Slc6a9: (TS28, knock-in reporter)
- Sox10: (TS27, immunohistochemistry) PMID:37371026; (TS28, immunohistochemistry) PMID:24284070; 1 more
- Sox8 (SRY (sex determining region Y)-box 8): (TS28, knock-in reporter) PMID:11564878
- Sstr1: (TS28, knock-in reporter)
- Tead1: (TS28, immunohistochemistry) PMID:39557142
- Tlr7: (TS28, immunohistochemistry) PMID:22666391
- Tmem98: (TS28, RNA in situ) PMID:30249802
- Tnk2: (TS28, immunohistochemistry) PMID:16052498
- Trem2 (triggering receptor expressed on myeloid cells 2): (TS28, RNA in situ) PMID:18404378
- Trf: (TS28, RNA in situ) PMID:2619996
- Trip6: (TS28, immunohistochemistry) PMID:25044744
- Trmt1l: (TS28, knock-in reporter) PMID:17198746
- Tubb3: (TS26, immunohistochemistry) PMID:35379703; (TS27, immunohistochemistry) PMID:24284070
- Tyrobp: (TS28, RNA in situ) PMID:18404378
- Ulk4: (TS28, immunohistochemistry) PMID:24284070
- Zeb2: (TS28, RNA in situ) PMID:15006694
- Zfp488: (TS28, RNA in situ) PMID:16908628

Structure: corpus callosum
Identifier: EMAPA:35253
Parent terms: part of intercerebral commissure
